Organism: Rattus norvegicus
Source: Gene Ontology annotations
Aspect: cellular component
Evidence codes: ISO sequence orthology

Genes annotated directly (2):
- Vps41: part of, ISO
- Vps39: part of, ISO

GO term: lysosomal HOPS complex
Any HOPS complex that is part of a lysosomal membrane.
Identifier: GO:1902501
Synonyms: lysosomal membrane HOPS complex
Parent terms: is a vacuolar HOPS complex; part of lysosomal membrane
